Curated Gene Ontology annotations of one organism
Evidence codes: EXP inferred from experiment; IMP mutant phenotype; ISS sequence or structural similarity

axon guidance (biological process, GO:0007411)
- Q3S3D7 (Neogenin variant 1): involved in, IMP PMID:16836993

forebrain development (biological process, GO:0030900)
- Q3S3D7: involved in, IMP PMID:16836993

ribosomal large subunit biogenesis (biological process, GO:0042273)
- gtf3a (Transcription factor IIIA): involved in, ISS

actin cytoskeleton (cellular component, GO:0015629)
- actb (Actin, cytoplasmic 1): located in, ISS

cytoplasm (cellular component, GO:0005737)
- nanos1 (Nanos homolog 1): located in, ISS

cytoskeleton (cellular component, GO:0005856)
- actb: located in, ISS

dense body (cellular component, GO:0097433)
- actb: located in, ISS

extracellular region (cellular component, GO:0005576)
- C0HK85 (Xenoposin-precursor fragment B1): located in, EXP PMID:20656059
- C0HK91 (Caerulein precursor fragment B4): located in, EXP PMID:20656059
- C0HK86 (Xenoposin precursor fragment B2): located in, EXP PMID:20656059
- C0HK89 (Caerulein precursor fragment B1): located in, EXP PMID:20656059
- C0HK84 (Magainin-B2): located in, EXP PMID:20656059
- C0HK87 (Peptide PGLa-B2): located in, EXP PMID:20656059
- C0HK90 (Caerulein precursor fragment B3): located in, EXP PMID:20656059
- C0HK83 (Magainin-B1): located in, EXP PMID:20656059
- C0HK88 (Peptide PGLa-B1): located in, EXP PMID:20656059

focal adhesion (cellular component, GO:0005925)
- actb: located in, ISS

germ plasm (cellular component, GO:0060293)
- nanos1: located in, ISS

nucleus (cellular component, GO:0005634)
- actb: located in, ISS

perinuclear region of cytoplasm (cellular component, GO:0048471)
- nanos1: located in, ISS

plasma membrane (cellular component, GO:0005886)
- actb: located in, ISS

ATP hydrolysis activity (molecular function, GO:0016887)
- actb: enables, ISS

axon guidance receptor activity (molecular function, GO:0008046)
- Q3S3D7: enables, IMP PMID:16836993

translation repressor activity (molecular function, GO:0030371)
- nanos1: enables, ISS

Organism: Xenopus borealis
